microRNA set: positive regulation of RNA splicing (GO:0033120)
Species: Rattus norvegicus
Database: miEAA, GO Annotations indirect mature

microRNAs (2):
rno-miR-187-3p, rno-miR-450a-5p
